Organism: Homo sapiens
Source: Gene Ontology annotations
Aspect: biological process
Evidence codes: IEA electronic annotation; ISS sequence or structural similarity

Genes annotated directly (2):
- FOXE3 (forkhead box E3): involved in, IEA; ISS PMID:17064680
- TSKU (tsukushi, small leucine rich proteoglycan): acts upstream of or within, ISS

GO term: ciliary body morphogenesis
The process in which the ciliary body generated and organized. The ciliary body is the circumferential tissue inside the eye composed of the ciliary muscle and ciliary processes.
Identifier: GO:0061073
Parent terms: is a anatomical structure morphogenesis; part of camera-type eye morphogenesis
